microRNA set: GO0030278 regulation of ossification
Species: Rattus norvegicus
Database: miEAA, miRWalk GO mature

microRNAs (7):
rno-miR-30b-5p, rno-miR-290, rno-miR-30c-5p, rno-miR-30a-5p, rno-miR-130a-3p, rno-miR-30e-5p, rno-miR-382-5p
